Gene list: Cadasil Syndrome
Species: Homo sapiens
Database: Harmonizome dataset DisGeNET Gene-Disease Associations
Link: https://www.disgenet.org/browser/0/1/0/C0751587
Set type: disease
Association: gene-disease associations curated from genetic association studies
Measurement: genetic association by data aggregation from genome-wide association and other genetic association studies

Genes (38):
PROC, ELN, CLU, NOTCH2, APOE, APP, NOTCH1, NOTCH3, TREX1, BGN, GFAP, TGFB1, THBD, HTRA1, CTSA, COL18A1, LPA, APCS, JAG1, EGF, CSF3, CSF1R, PLXNA2, MRS2, FBN1,
DCN, SOD1, CACNA1A, RBPJ, KDR, NEFL, COL4A1, ACTG2, DVL1, ACTB, FN1, NOX5, RNF213
